presynaptic active zone assembly
Homo sapiens, Gene Ontology annotations

The aggregation, arrangement and bonding together of a set of components to form a presynaptic active zone. The presynaptic active zone is a specialized region of the plasma membrane and cell cortex of a presynaptic neuron; encompasses a region of the plasma membrane where synaptic vesicles dock and fuse, and a specialized cortical cytoskeletal matrix.

Identifier: GO:1904071
Synonyms: pre-synaptic active zone assembly; pre-synaptic active zone formation; presynaptic active zone formation
Parent terms: is a cellular component assembly; is a presynaptic active zone organization; part of presynapse assembly
Aspect: biological process
Evidence codes: IBA biological aspect of ancestor

Genes annotated directly (3):
- BSN (bassoon presynaptic cytomatrix protein): involved in, IBA
- PCDH17 (protocadherin 17): involved in, IBA
- PCLO (piccolo presynaptic cytomatrix protein): involved in, IBA
